microRNA set: GO0060216 definitive hemopoiesis
Species: Homo sapiens
Database: miEAA, miRWalk GO mature

microRNAs (45):
hsa-let-7a-5p, hsa-let-7b-5p, hsa-let-7e-5p, hsa-let-7f-5p, hsa-miR-1-3p, hsa-miR-101-3p, hsa-miR-106a-5p, hsa-miR-10a-5p, hsa-miR-124-3p, hsa-miR-125a-5p, hsa-miR-125b-5p, hsa-miR-126-3p, hsa-miR-1260b, hsa-miR-130b-3p, hsa-miR-133a-3p, hsa-miR-145-5p, hsa-miR-149-5p, hsa-miR-155-5p, hsa-miR-16-5p, hsa-miR-17-5p, hsa-miR-181a-5p, hsa-miR-186-5p, hsa-miR-193b-3p, hsa-miR-19b-3p, hsa-miR-204-5p,
hsa-miR-20a-5p, hsa-miR-21-5p, hsa-miR-218-5p, hsa-miR-22-3p, hsa-miR-223-3p, hsa-miR-26b-5p, hsa-miR-27a-3p, hsa-miR-29b-3p, hsa-miR-30a-5p, hsa-miR-335-5p, hsa-miR-423-5p, hsa-miR-484, hsa-miR-495-3p, hsa-miR-590-3p, hsa-miR-615-3p, hsa-miR-625-5p, hsa-miR-877-3p, hsa-miR-92a-3p, hsa-miR-98-5p, hsa-miR-99b-5p
